Brain - Nucleus Accumbens (Basal Ganglia) Male 40-49
Homo sapiens, Enrichr library GTEx Tissues V8 2023

Set type: genes expressed above or below average in a tissue or tissue sample
Resource: https://gtexportal.org/home/

Up-regulated or higher (100):
- EFNB3 (ephrin B3)
- ANKS1B (ankyrin repeat and sterile alpha motif domain containing 1B)
- NPAS3 (neuronal PAS domain protein 3)
- NCDN (neurochondrin)
- IDNK (IDNK gluconokinase)
- THRA (thyroid hormone receptor alpha)
- IMPG1 (interphotoreceptor matrix proteoglycan 1)
- HTR2C (5-hydroxytryptamine receptor 2C)
- NTRK1 (neurotrophic receptor tyrosine kinase 1)
- LRRTM1 (leucine rich repeat transmembrane neuronal 1)
- CHAT (choline O-acetyltransferase)
- LHX8 (LIM homeobox 8)
- NKAIN4 (sodium/potassium transporting ATPase interacting 4)
- OTOF (otoferlin)
- HTR1D (5-hydroxytryptamine receptor 1D)
- ARPP21 (cAMP regulated phosphoprotein 21)
- OMG (oligodendrocyte myelin glycoprotein)
- PDE6B (phosphodiesterase 6B)
- GRM3 (glutamate metabotropic receptor 3)
- KCNIP1 (potassium voltage-gated channel interacting protein 1)
- PHACTR1 (phosphatase and actin regulator 1)
- RGS8 (regulator of G protein signaling 8)
- CNMD (chondromodulin)
- PTPN5 (protein tyrosine phosphatase non-receptor type 5)
- SPOCK3 (SPARC (osteonectin), cwcv and kazal like domains proteoglycan 3)
- PCDH11X (protocadherin 11 X-linked)
- RAB40B (RAB40B, member RAS oncogene family)
- LAMP5 (lysosome associated membrane protein 5)
- KCNA4 (potassium voltage-gated channel subfamily A member 4)
- CACNG4 (calcium voltage-gated channel auxiliary subunit gamma 4)
- WNT1 (Wnt family member 1)
- GPR27 (G protein-coupled receptor 27)
- C1QTNF4 (C1q and TNF related 4)
- JAKMIP1 (janus kinase and microtubule interacting protein 1)
- SLC18A3 (solute carrier family 18 member A3)
- GABRA5 (gamma-aminobutyric acid type A receptor subunit alpha5)
- CSMD3 (CUB and Sushi multiple domains 3)
- PLPPR3 (phospholipid phosphatase related 3)
- SLC9A7 (solute carrier family 9 member A7)
- DEFB112 (defensin beta 112)
- SYNPR (synaptoporin)
- HTR6 (5-hydroxytryptamine receptor 6)
- DRD1 (dopamine receptor D1)
- PPP2R2B (protein phosphatase 2 regulatory subunit Bbeta)
- KCTD4 (potassium channel tetramerization domain containing 4)
- POU3F4 (POU class 3 homeobox 4)
- MEPE (matrix extracellular phosphoglycoprotein)
- P2RY12 (purinergic receptor P2Y12)
- AMER2 (APC membrane recruitment protein 2)
- PDYN (prodynorphin)
- SOX11 (SRY-box transcription factor 11)
- SP9 (Sp9 transcription factor)
- PRR7 (proline rich 7, synaptic)
- WNT10B (Wnt family member 10B)
- DTNBP1 (dystrobrevin binding protein 1)
- TMEFF2 (transmembrane protein with EGF like and two follistatin like domains 2)
- LHFPL3 (LHFPL tetraspan subfamily member 3)
- GPR52 (G protein-coupled receptor 52)
- LYPD1 (LY6/PLAUR domain containing 1)
- MINDY4B (MINDY family member 4B)
- GAD2 (glutamate decarboxylase 2)
- LRRC7 (leucine rich repeat containing 7)
- VAX1 (ventral anterior homeobox 1)
- CAMKV (CaM kinase like vesicle associated)
- C4orf50 (chromosome 4 open reading frame 50)
- NTSR2 (neurotensin receptor 2)
- DLX6 (distal-less homeobox 6)
- SIX3 (SIX homeobox 3)
- KIRREL3 (kirre like nephrin family adhesion molecule 3)
- SLCO1A2 (solute carrier organic anion transporter family member 1A2)
- GNAL (G protein subunit alpha L)
- NECAB2 (N-terminal EF-hand calcium binding protein 2)
- ANKRD63 (ankyrin repeat domain 63)
- GPR149 (G protein-coupled receptor 149)
- OPRK1 (opioid receptor kappa 1)
- GPR101 (G protein-coupled receptor 101)
- RGS20 (regulator of G protein signaling 20)
- HS6ST2 (heparan sulfate 6-O-sulfotransferase 2)
- MEGF10 (multiple EGF like domains 10)
- AKAP5 (A-kinase anchoring protein 5)
- DLL3 (delta like canonical Notch ligand 3)
- SHISA7 (shisa family member 7)
- CACNA1E (calcium voltage-gated channel subunit alpha1 E)
- GNG7 (G protein subunit gamma 7)
- GABRG1 (gamma-aminobutyric acid type A receptor subunit gamma1)
- SLC32A1 (solute carrier family 32 member 1)
- OPALIN (oligodendrocytic myelin paranodal and inner loop protein)
- RPRML (reprimo like)
- GPR6 (G protein-coupled receptor 6)
- DRD3 (dopamine receptor D3)
- PCP4L1 (Purkinje cell protein 4 like 1)
- SORCS3 (sortilin related VPS10 domain containing receptor 3)
- COCH (cochlin)
- SV2C (synaptic vesicle glycoprotein 2C)
- TTYH1 (tweety family member 1)
- LIX1 (limb and CNS expressed 1)
- CTXN1 (cortexin 1)
- SOWAHA (sosondowah ankyrin repeat domain family member A)
- PLPPR1 (phospholipid phosphatase related 1)
- KCNH4 (potassium voltage-gated channel subfamily H member 4)
